# ephrin receptor binding (GO:0046875)

Organism: Caenorhabditis elegans
Source: WormEnrichr library GO Molecular Function GeneRIF Predicted zscore
Set type: genes predicted for the term from their co-expression with genes already linked to it

Genes (200):
C01F1.6, jac-1, phkg-1, efl-2, unc-11, egl-10, unc-10, ephx-1, pod-1, zfp-1, B0353.1, ptp-1, dyn-1, rpi-2, hif-1, unc-33, vab-1, mca-3, mtm-3, dep-1, cdh-1, F28C1.3, bris-1, slo-1, magi-1,
akap-1, lin-59, egl-4, unc-26, nkb-1, eat-6, ten-1, pis-1, bug-1, T04C9.1, dhhc-8, zoo-1, lin-14, frm-3, syg-2, sma-9, gfrl-1, snf-6, pde-3, rbc-2, gogo-1, atg-9, plx-2, lrch-1, wdfy-3,
olrn-1, ddr-1, C29H12.6, gpb-1, syg-1, unc-53, let-526, sqd-1, etr-1, zfr-1, K09F5.6, lin-17, maco-1, exc-7, cutl-26, daf-4, jnk-1, unc-73, T28B11.1, aat-3, Y39G10AR.11, crb-1, lat-1, pkc-1, ptp-3,
Y75B8A.6, par-1, vab-15, W03G11.4, larp-1, vps-50, madd-2, rbc-1, cnk-1, unc-70, cbp-1, aex-3, adm-2, F32B5.7, M01B12.4, tln-1, let-711, tol-1, dip-2, egl-27, zag-1, hlb-1, sam-10, shn-1, syd-1,
mnk-1, mig-38, ajm-1, src-1, phkb-1, sup-37, dlg-1, unc-71, miz-1, fmil-1, pqn-41, C24A8.6, F25F8.1, hpo-11, Y50D7A.8, skn-1, ssl-1, ret-1, pqn-87, ttx-1, tub-2, col-99, unc-16, frpr-19, dys-1,
ubxn-3, Y71G12B.13, chc-1, R04E5.8, rpm-1, nhl-2, unc-34, csk-1, cam-1, daf-19, mtm-10, cst-2, pqn-20, toe-4, ama-1, Y51F10.3, ZK287.1, dkf-2, frm-7, fnip-2, T28D6.4, Y54G2A.26, unc-44, unc-51, rgs-6,
rga-9, attf-3, unc-2, nrx-1, hda-4, Y64G10A.7, rabx-5, unc-40, F47G4.4, lin-36, daf-1, B0198.3, mrck-1, K10C3.4, zfh-2, Y43F8C.3, Y50D7A.1, unc-116, dgk-1, let-765, lad-2, gei-8, tsct-2, F07C6.4, max-2,
egl-2, spc-1, ddr-2, grk-2, tsg-101, sax-7, mpz-1, Y55B1AR.2, lst-6, pac-1, plx-1, Y17G7B.21, fzr-1, daf-2, hecd-1, nlr-1, set-16, cdh-9, daf-5, ark-1, F54C8.6, smp-1, gck-4, cfi-1, jip-1
